Compound: GEDUNIN
Species: Homo sapiens
Database: DGIdb

Targets (6):
- HSP90AB1 (heat shock protein 90 alpha family class B member 1): DTC
- HSP90AA1 (heat shock protein 90 alpha family class A member 1): DTC
- ATXN2 (ataxin 2): DTC
- NPSR1 (neuropeptide S receptor 1): DTC
- PTGES3 (prostaglandin E synthase 3): DTC
- GMNN (geminin DNA replication inhibitor): DTC
